# GOMF_TRANSPORTER_INHIBITOR_ACTIVITY

Organism: Homo sapiens
Source: MSigDB 2026.2.Hs, GO molecular function

transporter inhibitor activity

Members (52):
- AMBP (alpha-1-microglobulin/bikunin precursor)
- ANKRD36C (ankyrin repeat domain 36C)
- ANO9 (anoctamin 9)
- BCL2 (BCL2 apoptosis regulator)
- CALM1 (calmodulin 1)
- CALM2 (calmodulin 2)
- CALM3 (calmodulin 3)
- CAMK2D (calcium/calmodulin dependent protein kinase II delta)
- CAV1 (caveolin 1)
- CAV3 (caveolin 3)
- CFTR (CF transmembrane conductance regulator)
- COMMD1 (copper metabolism domain containing 1)
- ENSA (endosulfine alpha)
- FKBP1B (FKBP prolyl isomerase 1B)
- GSTM2 (glutathione S-transferase mu 2)
- HAMP (hepcidin antimicrobial peptide)
- ITPR1 (inositol 1,4,5-trisphosphate receptor type 1)
- KCNE4 (potassium voltage-gated channel subfamily E regulatory subunit 4)
- KCNK2 (potassium two pore domain channel subfamily K member 2)
- KCNMB2 (potassium calcium-activated channel subfamily M regulatory beta subunit 2)
- KCNV1 (potassium voltage-gated channel modifier subfamily V member 1)
- LAMP1 (lysosome associated membrane protein 1)
- LAMP2 (lysosome associated membrane protein 2)
- MCUB (mitochondrial calcium uniporter dominant negative subunit beta)
- MICU1 (mitochondrial calcium uptake 1)
- NEDD4 (NEDD4 E3 ubiquitin protein ligase)
- NEDD4L (NEDD4 like E3 ubiquitin protein ligase)
- NHERF4 (NHERF family PDZ scaffold protein 4)
- OSR1 (odd-skipped related transcription factor 1)
- PACSIN3 (protein kinase C and casein kinase substrate in neurons 3)
- PCSK9 (proprotein convertase subtilisin/kexin type 9)
- PHPT1 (phosphohistidine phosphatase 1)
- PLN (phospholamban)
- PRKACA (protein kinase cAMP-activated catalytic subunit alpha)
- PRKACB (protein kinase cAMP-activated catalytic subunit beta)
- PRKACG (protein kinase cAMP-activated catalytic subunit gamma)
- RACK1 (receptor for activated C kinase 1)
- RASA1 (RAS p21 protein activator 1)
- RSC1A1
- SCN1B (sodium voltage-gated channel beta subunit 1)
- SCN3B (sodium voltage-gated channel beta subunit 3)
- SLC30A1 (solute carrier family 30 member 1)
- STK39 (serine/threonine kinase 39)
- STOM (stomatin)
- STOML1 (stomatin like 1)
- STOML3 (stomatin like 3)
- STX1A (syntaxin 1A)
- TMC7 (transmembrane channel like 7)
- TNNI3 (troponin I3, cardiac type)
- WNK4 (WNK lysine deficient protein kinase 4)
- WWP2 (WW domain containing E3 ubiquitin protein ligase 2)
- YWHAE (tyrosine 3-monooxygenase/tryptophan 5-monooxygenase activation protein epsilon)

Exact source: GO:0141110
